# regulation of kidney development

Organism: Mus musculus
Source: Gene Ontology annotations
Aspect: biological process
Evidence codes: IEA electronic annotation

Any process that modulates the rate, frequency or extent of kidney development. Kidney development is the process whose specific outcome is the progression of the kidney over time, from its formation to the mature structure. The kidney is an organ that filters the blood and excretes the end products of body metabolism in the form of urine.

Genes annotated directly (1):
- Ezh2 (enhancer of zeste 2 polycomb repressive complex 2 subunit): involved in, IEA

Further genes annotated to more specific terms (35):
- Adipoq (adiponectin, C1Q and collagen domain containing)
- Tacstd2 (tumor-associated calcium signal transducer 2)
- Lhx1 (LIM homeobox protein 1)
- Vegfa (vascular endothelial growth factor A)
- Ppp3ca (protein phosphatase 3, catalytic subunit, alpha isoform)
- Foxd1 (forkhead box D1)
- Hoxb7 (homeobox B7)
- Wnt4 (WNT family member 4)
- Agtr1a (angiotensin II receptor, type 1a)
- Sox8 (SRY (sex determining region Y)-box 8)
- Wnt2b (wingless-type MMTV integration siteWNT)
- Osr1 (odd-skipped related transcription factor 1)
- Six1 (sine oculis-related homeobox 1)
- Six4 (sine oculis-related homeobox 4)
- Gdnf (glial cell line derived neurotrophic factor)
- Maged1 (MAGE family member D1)
- Ednra (endothelin receptor type A)
- Myc (Myc proto-oncogene, bHLH transcription factor)
- Tgfb1 (transforming growth factor, beta 1)
- Wt1 (WT1 transcription factor)
- Smo (smoothened, frizzled class receptor)
- Stat1 (signal transducer and activator of transcription 1)
- Agtr2 (angiotensin II receptor, type 2)
- Sox9 (SRY (sex determining region Y)-box 9)
- Nog (noggin)
- Lgr4 (leucine-rich repeat-containing G protein-coupled receptor 4)
- Grem1 (gremlin 1, DAN family BMP antagonist)
- Sall1 (spalt like transcription factor 1)
- Pax2 (paired box 2)
- Ret (ret proto-oncogene)
- Agtr1b (angiotensin II receptor, type 1b)
- Bmp4 (bone morphogenetic protein 4)
- Gata3 (GATA binding protein 3)
- Six2 (sine oculis-related homeobox 2)
- Agt (angiotensinogen)

Identifier: GO:0090183
Parent terms: is a regulation of developmental process
Regulates: regulates kidney development
Child terms with annotated genes: regulation of mesonephros development (4); regulation of metanephros development (5); positive regulation of kidney development (11); negative regulation of kidney development (4); regulation of branching involved in ureteric bud morphogenesis (24); regulation of glomerulus development (6)
